microRNA set: P00009 Axon guidance mediated by netrin
Species: Homo sapiens
Database: miEAA, miRWalk Pathways mature

microRNAs (67):
hsa-miR-30c-5p, hsa-miR-744-3p, hsa-miR-185-5p, hsa-let-7b-5p, hsa-miR-155-5p, hsa-miR-30a-5p, hsa-miR-184, hsa-miR-92a-3p, hsa-miR-608, hsa-miR-324-3p, hsa-let-7a-5p, hsa-miR-224-5p, hsa-miR-101-3p, hsa-miR-375-3p, hsa-miR-17-5p, hsa-miR-346, hsa-miR-7-5p, hsa-miR-22-3p, hsa-miR-106b-5p, hsa-let-7i-5p, hsa-miR-193b-3p, hsa-miR-374b-5p, hsa-miR-610, hsa-miR-29a-3p, hsa-miR-93-5p,
hsa-miR-137-3p, hsa-miR-615-3p, hsa-miR-21-5p, hsa-miR-148b-3p, hsa-miR-29b-3p, hsa-miR-142-3p, hsa-miR-330-5p, hsa-miR-1-3p, hsa-miR-1914-3p, hsa-miR-1296-5p, hsa-miR-100-5p, hsa-miR-194-5p, hsa-miR-182-5p, hsa-miR-18a-3p, hsa-miR-133a-3p, hsa-miR-195-5p, hsa-miR-15b-5p, hsa-miR-124-3p, hsa-miR-320a-3p, hsa-miR-126-3p, hsa-miR-9-5p, hsa-miR-652-3p, hsa-miR-122-5p, hsa-miR-423-3p, hsa-miR-10b-5p,
hsa-miR-330-3p, hsa-miR-216a-5p, hsa-miR-331-3p, hsa-miR-3615, hsa-miR-30c-2-3p, hsa-miR-92b-3p, hsa-miR-128-3p, hsa-miR-221-3p, hsa-miR-34a-5p, hsa-miR-296-3p, hsa-miR-484, hsa-miR-26b-5p, hsa-miR-361-3p, hsa-miR-29c-3p, hsa-miR-93-3p, hsa-miR-376a-3p, hsa-miR-335-5p
